Organism: Drosophila melanogaster
Source: Gene Ontology annotations
Aspect: biological process
Evidence codes: IDA direct assay; IMP mutant phenotype

Genes annotated directly (2):
- mir-964 (mir-964 stem loop): involved in, IDA (has input Drs) PMID:28823799
- cact (cactus): involved in, IMP PMID:10369678; IMP PMID:8808632

GO term: negative regulation of antifungal peptide production
Any process that stops, prevents, or reduces the frequency, rate, or extent of antifungal peptide production.
Identifier: GO:0002789
Synonyms: down regulation of antifungal peptide production; down-regulation of antifungal peptide production; downregulation of antifungal peptide production
Parent terms: is a negative regulation of antimicrobial peptide production; is a regulation of antifungal peptide production
Regulates: negatively regulates antifungal peptide production
